# SAGA complex

Organism: Candidozyma auris
Source: Gene Ontology annotations
Aspect: cellular component
Evidence codes: IEA electronic annotation

A SAGA-type histone acetyltransferase complex that deubiquitinates H2A and/or H2B. This complex is organized into several functional submodules: a structural core including the activator binding module and consisting of ADA1 or a homolog, members of the SPT and TAF protein families as well as promotor recruitment factor TRRAP/TRA1, a histone acetyltransferase (HAT) module consisting of GCN5/KAT2A or PCAF/KAT2B, ADA2, ADA3/NGG1, and SGF29 or homologues thereof, a histone deubiquitinase (DUB) module consisting of ATXN7/SGF73, ATXN7L3/SGF11, ENY2/SUS1 and USP22/UBP8 or homologues thereof, and in some taxa a splicing module consisting of SF3B3 and SF3B5 or homologues thereof (not in fungi). In budding yeast also contains Spt8 which distinguishes it from SAGA-like (SLIK) complex (GO:0046695).

Genes annotated directly (1):
- CJI97_004936: part of, IEA

Identifier: GO:0000124
Synonyms: Spt-Ada-Gcn5-acetyltransferase complex
Parent terms: is a SAGA-type complex; is a peptidase complex
